Organism: Mus musculus
Source: Gene Ontology annotations
Aspect: biological process
Evidence codes: IDA direct assay; IMP mutant phenotype

Genes annotated directly (4):
- Errfi1 (ERBB receptor feedback inhibitor 1): acts upstream of or within, IDA PMID:22975324
- Itgb3 (integrin beta 3): acts upstream of or within, IMP PMID:22984613
- Rap2b (RAP2B, member of RAS oncogene family): involved in, IDA PMID:19061864
- Rap2c (RAP2C, member of RAS oncogene family): involved in, IDA PMID:19061864

Further genes annotated to more specific terms (26):
Reln Ptk6 Nedd9 Ggnbp2 Hsph1 Zfyve28 Gprc5a Lilra5 Socs5 Tsg101 Dok7 Zgpat Csf1r Abi3 Abi1 Chmp6 Srcin1 Abi2 Hnf4a Cass4 Egf Unc119 Wnt3a Socs4 Vps25
Dvl2

GO term: regulation of protein tyrosine kinase activity
Any process that modulates the rate, frequency, or extent of protein tyrosine kinase activity.
Identifier: GO:0061097
Parent terms: is a regulation of protein kinase activity; is a regulation of peptidyl-tyrosine phosphorylation
Child terms with annotated genes: positive regulation of protein tyrosine kinase activity (15); negative regulation of protein tyrosine kinase activity (13)
